# TBX3 (T-box transcription factor 3)

Organism: Homo sapiens
Source: ChEA3 tissue library, brain
Content: genes co-expressed with the factor in samples of this tissue

Co-expressed genes (300):
DSP CLDN6 RHOXF1P3 KRT18 CGB7 CTB-60B18.23 WNT6 SPINT1 CDH1 VGLL1 SP6 ANO9 HAND1 GABRP LYPD6B HSPG2 PERP S100A11 ADAMTSL4 ITGB6 KRT8 RHOXF1P1 KANK4 GDF6 LAMB1
CDH3 BCAM TINAGL1 HAPLN1 BNC1 SLC2A3 CTB-60B18.22 PERM1 MFSD6L COL17A1 GATA3 IGF2 TPM1 ERRFI1 EDDM3A EPS8L2 GRHL2 VTCN1 VIT RBBP8NL ANXA3 FREM2 MXRA5 CLDN7 AHNAK
EPCAM PKP3 ESRP1 HPGD CPZ PIEZO1 HAND2 SLC7A5 EPAS1 LAMA5 BDKRB2 KB-1269D1.8 ODAM FERMT1 MYOF AMOT PRR15 COL12A1 FN1 SEMA3D RRBP1 KDF1 KRT19 SACK1B ST14
COL5A1 RHOXF1P2 CDX2 SLCO2A1 ITGA9 AP1M2 PRSS8 NBEAL2 JUP FURIN CAPN2 FBXL21P SDC4 PTK7 DSG2 CDC42BPG SLC27A6 SH2D4A MYH9 PKP2 ACTN4 CALR P4HB BAMBI ADAMTS18
CTAGE8 CAPN1 MYO1D PLEKHN1 NDST1 FLNB PRSS22 CTSV IGFBP3 OVOL1 MMP2 CDC50B ITGB1 PEAR1 COL18A1 PPL COL5A2 ARHGEF5 TPM4 S100A10 MYL7 SLC12A4 CGB8 GATA6 ARHGEF34P
PRSS12 YAP1 DAG1 MYO1C ARSI F11R LAMC1 TMEM54 CST6 GANAB TNFSF8 TGM2 MMP14 LASP1 CNOT12 SLFN5 MME TNS3 CASR ITPR3 PDIA3 ACTN1 ZBED2 NIBAN2 LOXL2
EIF4G1 WDR1 MYL9 CCN4 GALNT3 ANXA1 CAVIN1 WDR86 FOXF1 MAN1A1 TLN1 ENPEP SEMA3F IRF6 PRKCSH LAYN BCL9L ISY1-RAB43 TP63 COL3A1 LCP1 PTPRF POGLUT3 EPSTI1 DSC2
ARHGAP29 RAB25 RBMS1 SEC61A1 FBN3 IQGAP1 HDLBP CYBA MXRA8 SBNO2 FSTL1 LRATD2 TCIRG1 PXN EHD2 SQSTM1 ANXA11 FBLN1 GJD3 STK26 CGN TNFRSF21 CLIC4 SHC1 SLC4A2
TNFRSF12A NTF4 KCNN4 TAGLN2 COL7A1 EFEMP2 CREB3L2 TGFB1 PKM GRN CTSZ CRYBG2 SPINT2 ITGA3 ETS1 KLF5 ARHGDIA FLNA SEC24D PHLDB2 TJP2 NHSL3 ANKRD52 NLRP7 CRYGN
WNT2 TEAD3 CCN1 MSC NACC1 CRISP3 CTAGE4 SEMA3C JPH2 AFAP1L2 ERVV-2 TGFBR2 LAMP1 TBX2 FLNC KIRREL1 IL1R1 ELF4 G6PD ISYNA1 TMCO4 MFGE8 ACADVL NID2 PXDN
PTGER2 ANKRD63 RP11-443P15.2 KRT7 CARD11 ZYX MYADM ADAMTS2 SEPTIN9 ESYT2 FBN1 PDLIM1 PRAG1 FXYD5 RHOC LY6E FOXL2 CHPF2 LAPTM4A STXBP2 SACK1H PLOD1 AGRN TICAM1 DOK4
LHFPL2 RAVER1 FKBP10 IRAK1 UTS2R PFN1 SVIL FRMD6 MLPH RAD23B CTSD DACT1 MEGF6 RARG CD151 SERPINH1 ECM1 UCN2 CXCL14 PLP2 CAST SPSB1 EHBP1L1 LGALS1 MPZL1
